Set: Mouse 32 Sncg
Species: Mus musculus
Database: Enrichr library Allen Brain Atlas 10x scRNA 2021
Set type: marker genes of a cell type
Resource: https://portal.brain-map.org/

Up-regulated or higher (43):
- Ap1s2 (adaptor-related protein complex 1, sigma 2 subunit)
- Asic1 (acid-sensing ion channel 1)
- Bcat1 (branched chain aminotransferase 1, cytosolic)
- Cacng5 (calcium channel, voltage-dependent, gamma subunit 5)
- Cd24a (CD24a antigen)
- Cers5 (ceramide synthase 5)
- Csdc2 (cold shock domain containing C2, RNA binding)
- Ctif (CBP80/20-dependent translation initiation factor)
- Dennd2a (DENN domain containing 2A)
- Dhx32 (DEAH-box helicase 32 (putative))
- Dlx1 (distal-less homeobox 1)
- Dlx2 (distal-less homeobox 2)
- Enho (energy homeostasis associated)
- Gab2 (growth factor receptor bound protein 2-associated protein 2)
- Rgs16 (regulator of G-protein signaling 16)
- Gng4 (guanine nucleotide binding protein (G protein), gamma 4)
- Gpd1 (glycerol-3-phosphate dehydrogenase 1 (soluble))
- Grb10 (growth factor receptor bound protein 10)
- Hcfc1r1 (host cell factor C1 regulator 1 (XPO1-dependent))
- Hipk2 (homeodomain interacting protein kinase 2)
- Hmbox1 (homeobox containing 1)
- Igsf3 (immunoglobulin superfamily, member 3)
- Insyn2b (inhibitory synaptic factor family member 2B)
- Larp1b (La ribonucleoprotein 1B)
- Lima1 (LIM domain and actin binding 1)
- Lmo1 (LIM domain only 1)
- Lrrc58 (leucine rich repeat containing 58)
- Mgat5b (mannoside acetylglucosaminyltransferase 5, isoenzyme B)
- Mir670hg (MIR670 host gene (non-protein coding))
- Mtss1 (MTSS I-BAR domain containing 1)
- Nudt11 (nudix hydrolase 11)
- Parp11 (poly (ADP-ribose) polymerase family, member 11)
- Pbx3 (pre B cell leukemia homeobox 3)
- Pde1c (phosphodiesterase 1C)
- Rgmb (repulsive guidance molecule family member B)
- Rgs8 (regulator of G-protein signaling 8)
- Sfxn1 (sideroflexin 1)
- Shtn1 (shootin 1)
- Sorcs2 (sortilin-related VPS10 domain containing receptor 2)
- Tbl1x (transducin beta like 1 X-linked)
- Tcerg1l (transcription elongation regulator 1-like)
- Ttc28 (tetratricopeptide repeat domain 28)
- Vldlr (very low density lipoprotein receptor)

Down-regulated or lower (28):
Arhgap44, Brinp1, Cacna1a, Cnksr2, Dgki, Elavl4, Ensa, Fam81a, Frmpd4, Gm20642, Gng13, Gria3, Grin2a, Grpr, Kcnd2, Kcnma1, Kcnq3, Nrg3os, Prickle1, Prkacb, Rasgef1b, Rimbp2, Scn1b, Sh3gl2, Gda,
Slc8a1, Spock1, Srrm3
